# PERK regulates gene expression

Organism: Rattus norvegicus
Source: Reactome, Enrichment Map gene sets
Note: members projected from human orthologs

Genes (4):
- Eif2s2 (eukaryotic translation initiation factor 2 subunit beta)
- Eif2ak3 (eukaryotic translation initiation factor 2 alpha kinase 3)
- Eif2s1 (eukaryotic translation initiation factor 2 subunit alpha)
- Eif2s3 (eukaryotic translation initiation factor 2 subunit gamma)

Identifier: R-RNO-381042.1
